Set: Heart (part 2 of 5)
Species: Homo sapiens
Database: Enrichr library Jensen TISSUES
Set type: genes or proteins expressed in a tissue or cell type
Resource: http://tissues.jensenlab.org/

Genes, continued:
IFI16, OSGEPL1, GET3, TMBIM4, SLC23A2, SLC16A1, FOXC1, ARHGEF1, CUTC, TIPARP, ZKSCAN2, DAGLA, TAFAZZIN, SNX11, SPEN, SLC25A15, DCTPP1, YBX1, MSANTD2, ANKRD11, PARG, ENY2, NR2C1, NME5, SINHCAF,
OAS2, GPHRA, NRK, JAKMIP2, DCTN5, ZSWIM5, ARFGEF1, PARD3, TK2, SMOC1, PCCA, DNAH11, PLP2, CPNE6, DNAH14, KIF22, SUOX, ABCD3, RNF126, FHL5, EDEM3, GIN1, DCP2, CLU, HSD17B1,
FHL3, TGM2, SSC4D, RETREG1, THUMPD3, WDR70, PDS5B, PYCARD, ZNF318, GHRL, PTCD1, DNAJB2, B3GALNT2, VPS37B, NUCB2, ATP6V1G2, ZBED10P, MSH3, ERBIN, AURKA, CARMIL3, BLNK, PRRC2A, TNFRSF1B, INPP1,
PRR4, ZBTB37, LCMT2, ZNF70, ARL14EP, MCFD2, FCN1, GEMIN6, RAP1GAP, TCERG1, PTGER4, WDR83, ELP5, S100A3, ATP5F1A, ATF5, PGA4, RAD9B, NSF, PFKL, WDR90, SMARCAL1, RFX3, RBMXL2, ZMAT3,
TUBB6, GMCL1, ZNF799, CCDC50, TCEANC2, PRKD1, MATN2, DYNLL1, MRPL17, PXN, ABL2, RASSF2, MAPK8IP2, GRK2, NUDT6, TRAPPC3, NCK2, RAB35, AKAP9, UQCRB, KLC1, GNG10, RNASE3, UQCC1, APC2,
LYPLA2, PKD1P1, CDH9, MGST2, NOD1, SNX27, KANSL2, FAHD2B, LPCAT2, ENDOV, DIS3, VAV2, RCAN1, CFAP57, UBE2T, TMPRSS9, GNS, GLOD4, TYW1, KCNJ5, DDX56, TBX5, ADGRL2, ZNF273, ZFAND3,
TXN2, GPX8, BCL7A, NKAIN4, POC5, NBL1, KPNA4, NOP14, NVL, HIPK3, SMG8, CDC50A, LRRC8D, VSTM2A, BICDL1, POLRMT, SACK1D, PAQR7, RPL3L, NDUFV1, BUD31, FILIP1, CREB3L4, CUL1, ZRANB3,
YY1AP1, LRCH4, ZNF846, TTLL12, SAMD15, CSPG4, CAMK2G, RNGTT, UST, GSTT2, MAP4K4, EHD2, INTS14, MRPL36, DNAJC8, HNF1B, TMEM45A, H2BC6, NBPF14, UBE2J2, GNMT, COBLL1, CRYBB3, SELENON, METRNL,
PRM2, USP39, SUSD5, NADSYN1, CHRNG, ZNF180, DHFR2, MCM6, EIF6, ZBTB24, HEATR5A, CEP41, CFC1, PFKP, CSNK2B, GPCPD1, SLC30A1, PTPRJ, NT5C3B, CSGALNACT2, GLG1, TRIP6, PRICKLE1, ASF1B, MAGEF1,
C2CD2, OXA1L, CTDSP1, CDK5RAP2, PACC1, PABPC5, KLHL29, ARHGEF15, CCDC13, AFM, USF2, TMEM67, GPX4, GIMAP2, KRTAP4-2, H4C2, DOCK7, ZXDB, RPA1, CBR4, PAAF1, FUT4, CRY2, OVOL3, RSPH6A,
KIF18A, DDX1, ARMCX1, TAF6L, COX6A2, MAB21L4, PLIN5, IL33R, SMPD4, ADAMTS19, GABPB1, AGO3, GARRE1, SLC25A27, CNTNAP5, EOLA1, HCST, WDR89, NKD1, HIF1A, RAD51AP1, HSPH1, FHIP2A, NOVA2, MARVELD2,
PDE9A, ZNF200, CCDC42, NPIPB3, CAND1, EXOC1, KPNA6, MLH1, MYL6B, ID4, MITD1, SORT1, KDM3B, ZNF154, SLC5A6, SCARB2, NCAPH, HARS2, ZMYM3, SAMD10, RBM12B-AS1, ELOC, AKR1B15, EPS8L1, NFKB1,
ACAD8, ATAD3B, SPATA33, RTL8B, EPHA6, ASB11, ENTPD7, BCL2, VEGFA, APOA2, PTTG1, CCDC181, GEM, TECPR2, SDK2, LHX8, KLF6, DHODH, MTCH1, SPATA3, SNX19, NDNF, IFT27, IFT140, PTGES3L-AARSD1,
RPL26, MT-ND1, CD70, ADAM11, ZNF561, TOMM22, COL4A2, TTBK2, BBS12, MRPL19, PYCR1, BMAL1, REL, DUSP26, EIF2A, CYB5A, POGZ, BBLN, IFNAR1, PCDHB14, PPP4R3A, IFNG, GATA1, NDUFA12, AMOTL2,
SENP7, WARS2, PLEKHH2, DDRGK1, MRPS7, FAM181A, TCEANC, LRRIQ1, ITGA2B, TINAGL1, PLN, ADRA1A, RTL10, TULP4, PLIN2, AKR1C8, UBE2I, BBS4, POFUT2, LRRC58, MYO7A, RASSF9, GSK3B, RHOD, NDUFS4,
ZNF714, NOC2L, RBM41, F12, CKB, MRPS26, CDC6, RANBP2, CLASP1, SRSF5, LYPLA1, TUBA1A, TNFSF12, ZGPAT, ROM1, PMPCA, UNC119B, BLCAP, POLH, H3-4, AVPR1A, TBR1, TMEM117, ADARB2, FAM228B,
ZNF292, PTK2B, NDUFB7, OGG1, CSGALNACT1, GPR84, SLC29A2, PCYOX1L, RALYL, CD79B, SFI1, FABP7, RFX2, MYO16, DNAAF3, TTF1, NELFB, UBA52, KDM5D, CFL1, ICE2, ZNF771, PIP4P2, FRMD4A, CYB5R2,
SMNDC1, FBXO4, CCNH, DHDDS, PKIB, PCYT1B, PCDH1, ZNRF4, AK4, ZFP69B, UCHL1, BATF, DDX52, CCNG2, MICALL2, LCN8, SCN3A, ARHGEF12, FGD6, SUPT4H1, ST7, NLE1, PAX2, RNF169, APOL3,
HEATR4, KIR2DL2, STAT5A, TMEM243, IFNK, PBXIP1, ZC3H15, ABCF3, TTC13, EMP2, CORIN, PEX26, CERS5, EIF4A1, ILDR1, BTN3A3, ANAPC5, ASNS, UBQLN1, RUSC1, ERCC5, FAM32A, FCN3, POP4, BLOC1S6,
MMP10, PYURF, DPH6, NINJ2, KRABD5, RANGRF, SIDT2, EEF1AKMT3, RSPH1, SPECC1L, PHACTR1, STRBP, CENPN, SERPINA3, POLR1G, ATG4B, TOMM6, CXCL14, PRPF40A, SIL1, ANKIB1, ARMCX5, HPCAL1, B3GALT2, RCOR1,
TRO, BPNT2, S100PBP, DAZAP2, AGER, IGFBP7, CLUH, LTN1, HIBCH, ZXDA, HMGXB4, PDGFC, HLA-DQB2, EMC10, ABCC11, SH2D4A, LCE3D, CCND2, LIFR, EDA, NID2, MYDGF, MYO1F, SKI, FUT8,
SHMT2, FNDC1, PIGK, ETFA, SETD2, PLA2G7, HGH1, ATG14, ABCG2, EMC6, MMP21, UBE2S, FAM90A1, B4GALT2, I3L2F9, FGF7, FILIP1L, LY6G5B, UFD1, CHMP7, CDRT15P3, MCTP2, BRD9, CTDSP2, ZNF770,
SEC16B, CDCA7L, SLC39A4, NSL1, HACL2, ART4, PEDS1, ALDH16A1, UQCC4, PRPF4, PIAS3, TNFRSF13B, CRABP2, GALT, TBC1D5, MAP2K7, TANC1, PSD2, CPD, CYB5R3, TUBB3, ZNF557, TPM2, CMC2, GNAT2,
DEGS1, HCN1, HSPA8, PIAS2, EPB41L4B, SGK1, YWHAG, PTBP2, ZKSCAN7, CYFIP2, ALAD, MBTD1, LRRK2, CIMIP6, KHDRBS3, RALGDS, NOC4L, UBE2K, FBXL15, KRT20, DEPDC1, YRDC, TCIRG1, FUT6, PRR20C,
TATDN3, PAFAH1B3, N4BP2L2, TADA2A, NHS, GOLGB1, FBXL3, SLC38A1, SLC26A4, TUBA3E, STX6, LNPK, NEMF, ZNG1B, C4BPA, ANGPTL2, SLC4A4, XIRP1, FYB1, TRIM7, ISOC2, KCTD16, DENND3, BLOC1S3, SH3BP2,
TMEM196, IFNLR1, ZFP91, TMSB4X, LZIC, VSTM2L, RAG2, MEX3B, MXRA5, UBASH3B, RPS9, ZNF662, EZH2, IL32, SPATA13, CRELD2, BIN3, ITPR2, HP, PPP6R1, ANO6, ELAPOR2, TCEAL4, PCDHB6, RBM25,
CASZ1, ISY1, TPO, LRRFIP1, TOPORS, KHNYN, FDX1, MAPK7, PPP1R7, FLVCR2, ATP23, CHRNA6, PNKD, NAPSA, SACM1L, ADGB, F8A1, TRMT2A, SPTLC1, UTP20, DPEP1, SLC24A3, ECM1, OVOL1, PRR5-ARHGAP8,
CCDC149, CDC42EP2, ZBTB42, NDEL1, CBR1, DDX17, BSDC1, MROH2B, ORMDL3, BRI3, PPP4R1L, RANBP3, PPFIA1, FGF3, TMEM143, HES1, DIPK1C, GRK5, CYYR1, LMX1A, FNBP1L, B4DLE8, ATP1B3, ELOB, PEX10,
DHRS7B, SIRPA, TMED3, RBM28, PKNOX1, FABP6, ATF2, CPB1, DBI, PCOLCE, GMPR2, CCN5, TLR5, WASF1, PEX7, TTI1, CXCL2, METTL21A, TMEM165, GTF3C4, CNN1, BMPR2, PLXNA4, CSF1, ADGRV1,
ZNF233, USP10, H1-3, TBC1D12, GPR52, USP37, TMEM263, CREB1, PDPK1, MYL4, ALG14, IMPA2, TUBG1, KRT79, MYH2, VEGFD, RAD51D, EBAG9, EPHB1, STAM2, ZNF665, TNNI3K, PITRM1, ZFP42, MED13L,
ZNF195, CELSR3, WDR44, PTAR1, MRPL32, RNF17, TJP1, UNG, MARCHF5, Q9HAZ8, SLC36A1, EVC2, ANKRD29, SAFB, CFAP68, P2RY14, IFRD1, KDM1B, SCN10A, HIPK2, ZNF776, MAPK14, RAD17, MAN1C1, SPEF2,
SHANK1, TMA7, DDX51, NKIRAS2, ZNF577, PPTC7, ZNF33A, HDHD2, CFAP53, PTPN3, IL7, WASHC5, BBS7, FAM117A, PLSCR1, SERPINB6, CEP97, WIPF2, PDCL, KLKB1, CHAC2, USP32, DNAAF9, PJVK, FLT3LG,
NKIRAS1, HNRNPA3, GAA, CD38, ANKRD13C, DNAJC10, KLHL7, ATP8A2, NKX3-1, TNC, ADPGK, NUP50, GALNT16, ZNF823, TMEM35B, CSMD3, ETAA1, MAFK, DNMT1, GID4, CNTROB, EMC7, EXOC3L4, B3GNT5, APOC3,
MX2, ATP2A3, PPP3R2, THAP1, CRNKL1, HYLS1, RAB39B, HDAC8, KMT5C, AZIN1, DSG4, DEFA1B, C11orf21, PROCA1, RPS17, SPOPL, ZNF230, PGAP4, CRIP2, MAEA, RGPD1, MAF1, GRINA, KCNT2, MIB1,
WDR5B, RAB11FIP1, ARK2N, PSMD2, SNRPD2, ZNF589, CKS1B, RTCB, ABT1, RNF19A, FGF1, E9PBC9, ILKAP, FYTTD1, ZFP14, SLC39A9, MICAL1, KCNMB4, HAT1, KRT6B, DDB1, CHCHD2, IDH1, GDPD5, MBNL1,
DSTYK, NFYC, PSMD8, DAZL, RASSF3, ZNF282, CFHR5, GADD45A, SMAD9, SH3PXD2B, MT-CO1, PRRT3, GAPDHS, PSMB7, MMACHC, MT-ND6, ALDOC, COPS4, ATPAF2, RNF139, RXYLT1, COX4I2, ACTBL2, SCIN, LINC02089,
CDK7, ADAMTS4, DNAH5, RALGPS2, ZNF695, SERPINA5, ACP7, FUS, ADGRG4, ZNF541, SLITRK4, SHOC2, NAP1L4, HMX1, DRC2, DNAJC15, PGM5, DUSP4, ZNF85, SLC61A1, RFX1, TMEM184B, FANCE, C8orf76, CPS1,
RAB34, NUP43, MFHAS1, UBE2QL1, SMURF2, MT1X, ATAD2B, PSG1, ADIPOR1, SPAG1, ACOT4, MBOAT1, PRC1, SRCIN1, GNB5, DHRS4L2, KYNU, PLEKHB1, ZNF681, JAK3, EIF4G2, ACOT11, GSTT1, RILPL1, PDGFRA,
OLFM4, LRCH1, AP2A2, GABRE, HILPDA, LIMS4, SLC71A2, CIPC, FLT1, IFT70B, SOX1, CENPC, FANCL, REV1, CBX3, ZNF66, CCDC28B, URB1, VAMP8, TSTD1, MTSS2, CCDC39, H2BC17, ANAPC15, IFITM3,
ARPP19, JSRP1, RC3H1, CD300E, FHIT, SERPINA10, COX15, C14orf93, STT3B, FAM91A1, TBC1D9, INTS5, GOLGA3, HIVEP1, CHAF1B, LRG1, MAGEC3, ZNF527, ZNF697, SLC25A11, GRAMD2A, COL5A2, RNASE9, TIPE3, SARS1,
RHPN1, B4GALT1, PHKA1, GDE1, EP400, SDR42E1, OGFRL1, MFN2, ETNPPL, ZC3H10, CSNK1A1, MAB21L1, CFTR, SLC25A38, MIR1915HG, MARK2, KSR1, TMEM86A, KCNMB3, ARL6IP1, ZNF783, YTHDC2, FREM1, TRIM16, HSPA9,
KLHL20, PTPRB, ZNF483, FIGNL1, CA3, TATDN1, ZCCHC2, MTFR1, SERBP1, LAMA2, ZNF284, CAND2, PRKCG, NDUFA2, NUDCD2, SRD5A1, MLXIP, CLEC11A, PPP3CA, ITGAE, AP4B1, GYPC, PIP4K2B, CH25H, STC1,
ZNF644, ARSD, FAM111A, ACO2, EML5, BTG2, RTL6, TBL1XR1, PNP, AADACL2, BAZ2A, PARP1, BLVRA, CDAN1, H1-0, HS6ST3, EFEMP2, SUPT16H, NT5C2, RBMS1, UQCRFS1, IFT122, SLC15A5, CERKL, SMG1,
PAFAH2, AGRN, PFAS, CTDP1, VPS25, TMEM98, PREB, TBC1D23, SEPHS1, CMBL, ZNF638, AMFR, WDR45, METTL14, TTR, DLG4, RBM11, CSRNP2, TRIOBP, HEXIM1, MFAP4, KRT26, UPF3B, MCL1, CFI,
CELF4, YS003, GTPBP3, FNDC3B, UCHL3, MARK3, PLAUR, TGFBI, PYGB, LCP2, IFIT1, CLIC2, WT1, PDE7A, CTBP1, OTUD1, YWHAE, PSME4, NKAP, RIN2, KIF23, CPSF2, CDC14A, FPGS, POMT1,
C9JLB4, PEX5, LRRC37B, SFTPB, CFHR2, ANO8, ORC2, ALOX15, C12orf43, NOTCH2NLA, TMEM184C, NKAPL, ZDHHC1, EGF, ISCU, TMEM176B, CADM1, DNAL4, MFAP5, ZNF14, VWDE, CWF19L2, KLK9, NACAD, CRYBG3,
MALL, LAPTM4A, SLC35A5, LSM5, RNF168, PIBF1, FOSB, CAPN8, PRKAR2B, CCL13, SIGLEC9, MTHFSD, B3GNT6, AHNAK, PCGF2, LAYN, TASL, SCAF11, SMAD4, SLC35E3, SLC66A3, PSME1, RAB18, RASGRF2, CAMSAP2,
OSCP1, REX1BD, EMILIN3, ATRNL1, ZSCAN30, SERTAD1, SMAP2, PMM1, BCR, TMEM181, SON, AIF1L, SLC35E1, TUBB4A, SORCS3, CPQ, STK4, FGF14, RECK, ADAT2, GPR27, GABRB1, TP53BP2, CBY1, RBM18,
RDH10, HHATL, JAK2, H2BC3, FKBP2, ABHD2, RAB32, PTGES3, FUBP3, SNRPD1, BHLHA15, RHAG, TTC38, PIP5K1B, ANP32B, EPN2, SMYD3, ZNF592, ZBED1, PACSIN2, RELA, PRKG2, CDCA2, TP53I11, GNAO1,
GUCA1C, IKZF2, KRT76, CFAP43, GNB4, RNF26, BOC, STAT4, ATP2B4, DONSON, HNRNPA1L2, TAPBPL, STXBP5, TAF15, ASAP3, RNF39, NOL3, PLA2G4A, NCAM1, MIDN, ANXA10, PTDSS2, PRSS54, HMG20B, DGCR8,
PELI1, LAMA3, PPIF, HEBP1, MYBL1, RAP2C, SGO2, NAXE, FRAT1, ADORA2A, GAS6, RASA4B, SAV1, ZDHHC12, UVRAG, XPO6, POPDC2, FCF1, API5, NDUFC1, LINGO1, EIF5B, RBM3, TAMM41, HBA1,
ZNF28, MLPH, UBA5, ZNF124, MITF, PRKAR2A, ARHGEF3, LCE5A, SLC7A5, NALCN, NT5C3A, SKAP1, MAN2C1, ADAMTS1, TNFAIP8, MACROD1, HDHD3, PPP6C, NRF1, LXN, BTN3A2, CPB2, RPS15, IQGAP2, NACA,
NBEAL1, RABGGTB, THBS2, MTHFD2, PACS1, SLC44A2, NDUFB5, HMCN2, ARHGAP19, LZTS3, HMG20A, ARHGEF11, NAA20, MAGED4, CTSK, SMYD1, ATF3, SUV39H1, CNIH4, DIP2B, ZNF792, TUFM, BPIFB1, TNKS2, PROX2,
RAB23, DDX25, TPGS2, NUF2, HYAL1, ART5, FERD3L, MRPL53, GALNT17, REM2, NECAB3, YAE1, EPHA4, TMCO6, ZNF669, E4F1, NUP62, TLNRD1, CAV2, FKBP4, ZNF160, SERPINB8, RPP21, ALG1, MYADM,
HNRNPAB, SDHAF1, BRD2, MATN4, INO80C, SERPINE1, SUPT3H, RPL12, ZNF595, TOP1MT, GSTM5, NDUFB3, SFRP1, IL17RD, MIDEAS, CCDC136, PIGW, ERV3-1, CGRRF1, FAM3A, YEATS2, FUT7, NXPE3, NHP2, UFL1,
SLC35H1, MYL1, ZBTB9, RALB, BNC2, CTSS, OIT3, CACUL1, CCDC30, POLR3E, FAIM2, CLK4, FUNDC2, CYTH4, SERP1, LRRC69, JTB, RHCE, ARL8B, PARPBP, CHML, TMEM154, EIF3E, SPINT1, SNHG32,
MXRA7, SEC62, ALOX15B, VIT, S100A16, TRIM56, KANK1, TSEN15, IGSF1, DHRS7, GRAMD1A, FZD7, CPSF7, TNFRSF1A, NOL9, TEX15, ALG3, SATL1, SLCO2B1, CATSPERZ, CASD1, SLBP, SLC22A3, SDHB, HADHA,
ZNF34, TOR1A, LARGE2, RNASEL, CPA3, PCDH15, KCNA7, CEP250, GAREM2, ARHGEF33, TYRP1, MTMR10, POMGNT1, DNAJA2, TNFAIP3, GABPA, AIFM2, XDH, RPRM, UMODL1, UCHL5, PAXIP1, RIMKLA, ZNF43, CFAP45,
GPR108, MED16, GOLPH3L, POLD2, PDCD1LG2, ABCA1, LONRF1, N4BP2, CD160, SUCO, CYB561, HSFX1, HDGFL3, ALDH6A1, KCNE1, POTEJ, SLC38A9, TSPEAR, PIK3CA, ADM, NUFIP1, COQ3, CHD6, GET4, UQCRC2,
KPNA2, RAD23A, LGR6, DYDC1, MARCO, ELMOD2, TMEM127, RPS4Y1, DDIT4, APC, SCAI, POTEC, GPIHBP1, DNAAF5, ARPC4, ZNF155, VPS45, IQSEC3, AURKAIP1, SSH2, AKR1C4, PKN3, SVOPL, TXLNG, AAR2,
SLIT1, MZT2B, PRKACB, COPB1, TLK1, SDC1, C2, SREBF2, CYB5R4, HERPUD1, YJU2B, LINC02693, CTCFL, EDN1, TXNDC17, DNASE1L2, RCC1L, TCEA3, RAD51C, PDZK1IP1, EMB, MN1, KLHL15, HIPK1, RASGEF1B,
METAP1D, MOSPD1, LCN2, ZDHHC2, TRIM22, DYNLT1, SLC71A1, CALN1, KLHDC3, NAA80, ZNF202, KRT73, AKR7A3, LGR4, DOCK5, FAM169A, INTU, SOX9, ENGASE, GPR137B, TMEM147, ME1, NISCH, ENTR1, RNF5,
AP2B1, B3GNT9, KDM5C, MARCHF4, TMX2, STAG3, ASIC4, ACP5, DDX20, C20orf173, HOXB5, UIMC1, H2AC1, C1QC, ATP5F1D, F5H5A5, NAPEPLD, CDK16, SNX1, FAM120C, C11orf71, MAP7D2, RHOT1, DDX41, SNTB1,
KCNQ3, NNAT, METTL22, PPP1R14C, L3MBTL1, ERLIN2, UNC13C, INSR, TNFAIP1, TSBP1, TMEM164, FRAS1, GNPTAB, ALPL, GSPT2, KLF4, BTBD1, TBC1D2, HACD1, STYXL2, MAPK8IP3, ORMDL1, SGPP2, FBXO7, ZXDC,
TTYH3, OMA1, CCDC127, PTGFR, RRP12, HAS2, ITGA1, KIF11, CBFB, POLD4, CBFA2T3, GID8, PRICKLE3, TRIM63, TUBE1, MYOZ2, CALD1, NOSIP, ZBED11, ANXA5, RSPH3, TMEM140, ANKRD46, FAM184A, PCMTD2,
NUMB, C2orf76, NCOA5, MRPS2, CFAP410, SH3RF2, PIWIL4, CCK, NUP88, TMSB15A, MTDH, NBPF10, SUCLA2, ZNF337, DHX57, RTN4, ARID1A, ADRM1, LSMEM1, ZNF433, TBATA, RAE1, ZNF12, P4HB, MUL1,
SYCP3, BLM, ATP6AP2, PDLIM4, ITPRIP, PHAF1, SERPINB4, MTAP, CCNB1IP1, GGNBP2, CXorf58, GLT8D2, ID1, CHAF1A, CBX8, SLC28A1, CNPY4, MRPL24, TLE2, FAIM, GOT2, TPTE, PPIP5K2, ZMPSTE24, PARP9,
NCOA4, BARHL1, MSH2, CPTP, CYP2U1, DHX8, H1-1, SOD3, SRRM1, CCNB1, PDCD5, LY6E, REM1, BLTP2, WDR35, SORL1, LYSMD4, ADAMTSL4, GPD1, ITM2A, ACP1, AGR3, PATJ, CPXM2, COL27A1,
ANXA13, GPC1, VKORC1L1, STRN3, ZNF117, RSPO3, ZDHHC23, TRMO, CD63, PPP1R12A, LBX2, MARS2, TBXT, RAB11FIP2, PYGM, PELO, CAPN5, FZD2, ZBED5, RNASEH2A, SLC2A14, AZU1, MARK1, SERP2, FAM193A,
PDLIM5, SETD3, ZDHHC16, CKS2, NOS3, INHBA, RAB28, EID2B, TOPAZ1, GPRC5C, ZNF18, ZMYND11, SPANXD, DDX6, PIN4, C8orf33, PNLIP, SRGAP2, TIMELESS, TMED1, SLC22A23, FBXW11, RBIS, LRP1B, FOXK1,
EIPR1, BEND3, YIPF1, OSGIN2, BIRC6, FBN1, RLIM, MAP1LC3C, UBXN7, B1B108, FTSJ3, MTFMT, LRMDA, ACSBG1, IFT74, NOL8, MYL12A, LRPPRC, TMT1B, KLHL5, SBK2, ARNT, DHRS13, METTL23, SHROOM3,
RPL9, NTS, MOB1B, CAPN1, MYH14, CDIP1, RNASEH2C, ADAR, TWSG1, LENG1, ELOVL4, TRIM74, TTC33, ADRB2, SEMA3A, ZNF736, PHF6, C8B, NPRL2, RABAC1, VWA3B, ZNF441, STX18, SCRIB, DDX42,
MED15, ZNF331, MSANTD3-TMEFF1, CCDC57, ANAPC16, RHOG, FAM219B, SYNDIG1, GPRASP1, APOD, ANKRD13B, HMGA1, AP1G2, JCAD, ALDH2, CDON, PLXDC2, MICB, PLEKHJ1, MRPS33, RPS13, ZNF394, PIGB, NR3C2, TTC8,
ZNF41, ABHD10, PLEKHF1, HAUS3, ACIN1, CEP57L1, NUDT12, TOR1AIP1, SAT1, PPM1B, MRNIP, PPCS, DRP2, MSRB3, FATE1, TM9SF1, C17orf58, CHD2, RAD21L1, TFAM, DNER, PTPRQ, NSUN4, HPSE, AC145212,
CCN1, CRISPLD1, EXTL3, ARFIP2, EIF1B, AK7, TLR7, PPIL2, RSPH10B, SERPINB1, FRS3, ARL2BP, KRT71, TYW3, EXOC5, ARMC8, BBX, TIAM1, GNA11, SAR1A, ITGA8, MIR1-1HG, PDK2, NES, CAPN12,
ZIC3, IGFBP5, SYNJ1, NMRK1, NPM1, H2BC10, CTTNBP2, VRK1, APOL2, RPS21, XRCC5, RAP1B, KCNG4, ENPP1, DDX4, PMS2, ATPAF1, NUP188, NDUFAF6, C8orf44, AGBL3, PCSK7, VIRMA, PAGE1, THAP7,
NCBP1, R3HCC1, THRA, ATP6V1H, PRMT2IP, CYP21A2, SPX, DDHD1, DMKN, NCEH1, FAF1, SPINK1, PPP1R3D, PSMA6, DDX50, TNRC6B, DNA2, EFCAB14, SCGB1C1, PRR30, DAG1, ATG10, KLHL13, MTCP1, CAMK1,
ACACB, TYMS, KIAA0825, ZDHHC11, CORO1A, XRCC6, ROCK2, WASH6P, PHACTR4, CUEDC1, APLP1, CDK19, FMO1, PHC2, DAB2IP, MED19, TEX2, WDR36, COPS6, CFAP46, UTF1, CHPT1, AGO4, HYPK, GSKIP,
UTP25, STYX, PLCL2, SLCO6A1, CSN2, MON1B, LCK, PRPF19, SLC27A6, PIWIL1, AS3MT, ADIPOQ, EPRS1, INTS2, RPP25, RAB22A, TIMP1, FAN1, GPX3, ANKRD12, ZBTB47, SOCS5, ZNF93, SLC11A1, PER2,
ARHGAP23, POLE4, CD79A, DTD1, CNNM1, NYAP2, DNAJC19, TCF20, VAV3, SEC23B, PERM1, PUS7, AKAP13, HEATR5B, IRF3, KCNH3, RNF14, KIAA1217, OAZ2, FRMD4B, EXO1, NDUFB9, TAF1L, DHX38, C4A,
L3MBTL3, MS4A7, FAM89B, ATP6AP1, TRAPPC12, BHMT2, ZNF474, TBC1D17, DCUN1D1, GOLGA1, FAM151B, FNDC3A, ZNF616, CYB5B, COA7, CDK6, CERS1, GART, OR5AU1, RAB4A, CHL1, KCNJ15, NDUFS8, GAB4, CSAD,
SMARCAD1, DHX35, TRPC6, ST8SIA4, SCAF1, ECT2, CSNK1E, RNASE2, CAMSAP1, FAM162A, CCDC85B, SF3B2, ATRAID, EDNRA, DAXX, MERTK, RAB31, PAIP2B, TADA3, JAZF1, GK, RPGR, ABCF1, TAF12, PARP8,
EIF4B, MTCH2, IFI27L2, POLR2D, CD248, MYOZ1, MED28, SH3KBP1, DLAT, CEP19, NLGN2, MROH8, AXL, CSF2RA, POLD1, ACTA1, ZNF708, MYO9B, HMCES, MRPS11, ZNF256, SUV39H2, UPRT, CCDC88A, DDX39A,
ENC1, HSPBAP1, SLC6A6, VAV1, ZNF831, MRPL40, ADAP2, PCBP1, TONSL, NSMCE3, KRT17, BRPF1, ZNF267, H2AC21, CHCHD5, ZSCAN1, GABRA6, TUBA3C, IL22RA2, GTPBP10, ITIH1, UPK3B, CRYM, ETHE1, FSTL5,
NKPD1, FOXA3, TCHP, RTL8C, KCNAB2, PAGE3, MDK, CLHC1, ZMIZ1, CSNK1A1L, KIAA1671, CCDC70, NOP2, RSAD1, PTPRD, H2BC21, CCNDBP1, PTGER3, AIDA, TRAPPC2, C15orf61, CNTNAP3, ZNF492, ABCB8, H2AZ1,
SFRP5, GLCE, SDHD, UXT, IER3IP1, AFDN, SLC35A4, SLC35B1, ZNF3, MAPK8IP1, LRTM3, SH3BP5, STN1, CCDC92, HOXA7, SPATA17, H3C11, PHKB, GSTM2, CD3E, ZNF667, PRICKLE4, WAC, SLITRK1, CRTC3,
MVB12B, DHX32, ZNF471, SNAI2, PELP1, ACSBG2, ERMP1, POLR3G, CRIM1, RAI2, TMEM14C, UBFD1, ATP6V1F, CIMAP3, SIK2, IQCC, RFC5, C1QBP, POU2AF1, PRDX4, TMEM175, COX6B1, DDIAS, SGCB, PSENEN,
CIMAP1D, MTERF4, SLC25A39, SORCS2, USP34, ZNF793, TRIP10, PCNP, BCL9L, ATIC, CGB2, OSBPL2, POLK, SLC38A2, BRD3, PPP2R3A, TMIE, TTC7B, HPS4, BRAP, RNASE4, MYLK4, MRPS21, EVX1, LAMB4,
TOMM7, SLC25A46, AP2S1, ZNF680, LENG8, PIGS, TACC1, SMYD4, RRN3, ELOVL1, CSRP3, RBM17, EIF4A3, SDHA, DIXDC1, ZNF462, PPFIA2, GTF2H5, LMTK3, C8orf48, KIF1A, ZNF566, REP15, ACTR8, SOX3,
MLST8, RBM6, VDAC1, BRD4, HEPH, PALM, LAMTOR5, NPR1, C6orf132, SLC17A8, MRTFA, PABIR3, OCRL, H3C3, HMGCL, QSOX2, PRR14L, TIGAR, SP100, SMC1A, RAI14, TSEN2, CETN2, NOP16, HOOK3,
DYRK2, KCTD6, MVP, SLC25A17, MBTPS2, MIOS, PAK1, GPN3, MEGF9, ATP6V0A2, CCDC74B, SHISA3, FGF17, AAMP, NFU1, INTS15, ACVR2A, ADGRF3, GCFC2, TTI2, NR3C1, NT5C1B, DRD2, SAXO6, NOC3L,
OTOS, RALGAPB, KATNB1, PRKACA, RUVBL1, FGF13, MEF2C, DBNDD2, DUOX1, PAPLN, BBS2, FKSG49, ST6GALNAC2, SLC6A12, FANK1, FREM3, CCZ1, GPX1, CA2, HECTD4, INTS9, C1orf226, SLC17A5, ARL13A, SALL1,
SLC38A7, PDE6C, DNAAF10, PPP1R18, DYNLL2, LSR, RNF43, CRADD, METTL8, GPT2, STAB2, HUS1, PPARGC1B, FGA, SLC39A3, ORC5, SLC5A1, GAPVD1, PATL1, AGAP4, ZNF300, PLA2G2C, PPP1R3A, SUPT5H, ESRRG,
VPS16, MAP2K3, SMPD1, C2CD4A, GSTK1, PABPC4, LINC03124, SORBS1, HMGB1, ASB8, VCY1B, TOP3A, EXOSC7, PDZD8, FN1, HEPACAM, CRIPT, SPTSSA, CDC7, LIPT2, PRKCSH, FABP4, SUFU, DKK2, ECI2,
GASK1B, C1orf167, CENPQ, PALLD, MTA3, GORASP1, MCM3, SRMS, COL10A1, AP3B2, FERMT2, NUTM2F, DUSP7, RPL28, DCTD, SSRP1, LIPM, RPS3, CILP2, NCS1, RBM38, MOCOS, ZNF551, MYL9, HMGB3,
MTX3, GPATCH3, C3, MSH5, INE1, INPP5F, ESD, NOX4, SLC38A10, SLC41A1, MTHFS, FCMR, C1orf105, NELFCD, ADARB1, XPO4, PREPL, PXDN, SHQ1, AQP7, G0S2, RTN4RL2, FBXO22, PEBP1, LATS1,
CITED2, CCN4, CCDC97, PRSS1, PSME3, TCF3, CTSZ, ATG5, PITPNM2, FGF9, UBIAD1, SNRNP70, RGS18, MYO6, LRP12, BZW1, SHROOM2, GBP3, KRTCAP2, EIF3G, PXYLP1, MATCAP1, CEP112, AMER1, LMO3,
TRIM66, YOD1, RDX, TLX2, OSTC, ACOT8, TDRD6, CCDC69, TAB3, FLNA, LTBP1, TOR2A, UBE2D2, S100A10, RP9, MGAT4B, FAM3C, PRSS3, THADA, IL13RA2, MGAT1, ACBD5, TCTN3, PLAAT2, LMF1,
BAIAP2, SIAH2, SMC4, RNASE1, OTOG, IRS1, ADCY2, BMP7, ZCWPW2, LTAP1, PPP5C, CD99L2, PHLDB3, PAQR8, FBXO32, LYSMD3, UBAP1, BSG, IQCJ, PCYT1A, SEC22A, SLC2A12, NTRK2, IL18, TLE6,
ZNF800, BHLHE22, UBXN11, ZNF706, RBM33, XRN1, CLCN3, CCR1, OSER1, NEK4, MSI2, CYGB, MPPE1, REEP4, RAD18, FHL2, GTSE1, UBE2M, DSG3, LIN52, CSF2, TFR2, LARP1, CACNA1D, FAM174B,
SC5D, KIAA1958, CNOT3, ARF5, HLA-DPA1, DESI1, PML, BTBD17, SYPL2, COG6, ZKSCAN1, MAT2A, SPDL1, NFE2L3, SEMA3D, TAF4B, AMY2B, ARHGAP25, ATAD1, SLC25A30, MINPP1, UBTD1, TIMM44, SPHK2, POLI,
CHIA, SYTL3, BEX3, PCDHAC2, TRIM72, LHCGR, TXNL4B, DLG2, CCNK, OCLN, CA11, SULT1E1, CNRIP1, KRTAP13-3, GLE1, CCDC159, SRP9, COMTD1, TSR1, TRPV5, NAT14, NEK9, CDRT15, PRKX, KIAA1143,
TCP1, RAB30, DMAC1, TRIM61, DUS3L, PRSS12, ARSA, NDUFAF7, EIF2S3, HLA-B, MVK, CUL9, IL17RB, HNRNPH2, ZNF257, PTPN14, ADGRA2, NDRG4, ADCY5, SOBP, MAD1L1, ERBB2, ANKH, ANGPTL8, SF3B1,
AMPH, ZC3H13, PGK1, SMAD1, CHADL, SLC25A16, RAB3GAP1, AGAP3, ZBTB32, SPR, GPR171, AQP4, CASP14, SCN2B, CYB5D1, MSRB2, SLC27A2, DNAI3, ALDOA, CD44, BTD, MATK, ACLY, PTCD3, SRSF11,
WDR6, CNOT10, DEFA1, PIK3AP1, LOXL1, PRR20B, VPS51, RAC2, PIK3R1, GGA3, SLC5A10, PPP1R8, TF, CENPU, ANK1, NOTCH1, INSYN1, POLR3GL, SECISBP2, MICU1, TBC1D9B, LRRC41, OSBPL6, ASNSD1, ASPM,
MAPK1, RTL8A, CNN3, ANKLE2, NDUFS6, CAPN3, LCORL, PLEK2, CYP2E1, CDC14B, CARD8, MRPL21, AEBP1, VWA5A, GTPBP1, TXNIP, TPR, MAP7D3, PSMG3, RUNDC3B, FOXO4, KIFBP, SLC7A8, IFNGR2, PPP2R2B,
XPO7, EFHB, EDRF1, CBX6, TAOK3, BABAM1, SPINK9, RPGRIP1L, HAS1, IGSF8, DERL1, HLA-DRB5, AGR2, RFC1, THEMIS, CD33, SFMBT2, COPS9, NAA30, CACNB3, DNTTIP1, DEPP1, MESP1, OLFML2B, SHPK,
SCAMP4, GSTZ1, KBTBD2, HEXD, RPS14, SIM1, B3GALNT1, MFRP, PRG2, ASTE1, LHX1, DPEP2, DDTL, TMEM14B, SOWAHB, IGF1, CP, AHR, CACNA1A, RUSC2, LOXL4, CHCHD7, SERPINF2, ATP6V1E1, BRPF3,
RFLNB, WNK1, RGCC, FRMD6, CTTN, CACNA2D4, NACC2, BUB1B, PSMD11, RAD50, GIMAP7, CEMIP, STEAP2, AGFG1, PLCXD3, FAM167A, MANBAL, APOO, ORC3, ASH2L, ZFP28, TIPIN, CBX4, OSBP2, ANAPC1,
SPDYE6, SLC9A4, B4GALT5, ACVR2B, RABIF, FOSL1, CACNG6, LIN54, AP3M2, PSMD13, SLC12A9, PRDM1, XRRA1, GMFB, KIF14, TNKS, TADA2B, OMG, GIMAP4, TMPRSS15, LDLR, ZDHHC19, HNRNPA2B1, ZBTB22, HLA-C,
PFKFB1, SLC25A4, EDEM2, ZNF429, UBE2G1, AGBL5, ZNF512B, EIF3D, MYO1E, PARK7, CMTM3, LOC101060037, PER1, ANKRD39, STRIP1, EIF2AK1, ZNF710, EHD1, ACAN, ECE1, PEX3, ING5, ZBTB5, RHOJ, POLR2E,
PTK7, B4GALNT1, ATL1, FAM186B, GARNL3, OR13C4, TIMM17A, TWF1, AKR1C2, CD276, GDI2, FAM220A, SOCS7, MYBPHL, WHRN, HSPA13, AKAP3, SDR42E2, PLOD1, MUC3A, SOCS4, SPG11, PURG, EVA1B, PTN,
LIMS2, MSL3, TCF7, TMEM183A, MRPS5, SAMD8, SOCS6, C1GALT1C1, TARDBP, SKIC8, ZBTB33, MOSPD2, KIFC1, LRTOMT, CD19, TYROBP, SAMD12, RPF1, CIMIP2A, ZNF232, ATR, DGAT2L6, PCM1, TRAT1, PUS7L,
SART3, GPNMB, ZFPL1, CEP70, IPO9, GRAMD4, AKR1D1, ARHGAP17, NLGN4X, FABP3, TYK2, RNF207, ZNF92, PPP1R12C, HNRNPM, ZNF83, TESC, VARS1, PSMD10, UBQLN2, CFAP91, P2RY1, THBS1, PRKACG, TSHZ2
